Organism: Mus musculus
Source: Rat Genome Database disease ontology annotations
Further genes annotated only to more specific terms: 3114
Evidence codes: IGI genetic interaction; ISO sequence orthology; ISS sequence or structural similarity

Genes annotated directly (69):
- Arid1a (AT-rich interaction domain 1A): onset, ISO PMID:24925223
- Gstm1 (glutathione S-transferase, mu 1): ISO PMID:16886896; ISO PMID:26909940
- Ercc6 (excision repair cross-complementing rodent repair deficiency, complementation group 6): treatment, ISO PMID:28665687
- Brca1 (breast cancer 1, early onset): ISO PMID:11497291
- Rac1 (Rac family small GTPase 1): ameliorates, ISO PMID:23559092 | exacerbates, ISO PMID:25529012; ISO PMID:30064309
- Hnrnpm (heterogeneous nuclear ribonucleoprotein M): disease progression, ISO PMID:24381081
- Birc3 (baculoviral IAP repeat-containing 3): ameliorates, ISO PMID:30630498
- Ezh2 (enhancer of zeste 2 polycomb repressive complex 2 subunit): ISO PMID:30214616
- Smad4 (SMAD family member 4): disease progression, ISO PMID:26861460
- Sephs2 (selenophosphate synthetase 2): ISO PMID:30469315
- Ptprb (protein tyrosine phosphatase receptor type B): ISO PMID:31040266
- Jak2 (Janus kinase 2): treatment, ISO PMID:29229353
- Nf1 (neurofibromin 1): severity, ISO PMID:27798892
- Cxcr4 (C-X-C motif chemokine receptor 4): disease progression, ISO PMID:18803056
- Psmb9 (proteasome (prosome, macropain) subunit, beta type 9 (large multifunctional peptidase 2)): ISO PMID:14750179
- Efnb2 (ephrin B2): ameliorates, ISO PMID:26494468
- Axin2 (axin 2): ISO PMID:23702820
- Itgb3 (integrin beta 3): severity, ISO PMID:11299820
- Chi3l1 (chitinase 3 like 1): severity, ISO PMID:12124825
- Antxr1 (anthrax toxin receptor 1): treatment, ISO PMID:19528090
- Gstt1 (glutathione S-transferase, theta 1): ISO PMID:16886896
- Ifng (interferon gamma): IGI PMID:16717119
- Stat3 (signal transducer and activator of transcription 3): treatment, ISO PMID:29229353
- Ca2 (carbonic anhydrase 2): disease progression, ISO PMID:27688658
- Brd7 (bromodomain containing 7): severity, ISO PMID:23215825
- Src (src proto-oncogene, non-receptor tyrosine kinase): severity, ISO PMID:11443610
- Bmi1 (Bmi1 proto-oncogene, polycomb ring finger): ISO PMID:14732230
- Ncoa2 (nuclear receptor coactivator 2): ameliorates, ISO PMID:25823027 | disease progression, ISO PMID:19277704
- Gpx2 (glutathione peroxidase 2): ISO PMID:30469315
- Xrcc1 (X-ray repair complementing 1): susceptibility, ISO PMID:28638257
- Txnrd3 (thioredoxin reductase 3): ISO PMID:30469315
- Mapk14 (mitogen-activated protein kinase 14): ameliorates, ISO PMID:25548290; ISO PMID:27286263 | treatment, ISO PMID:23624232
- Msh3 (mutS homolog 3): ISO PMID:9401011
- Actr2 (actin related protein 2): severity, ISO PMID:14990971
- Cat (catalase): treatment, ISO PMID:29229353
- Fubp1 (far upstream element (FUSE) binding protein 1): ISO PMID:25030436
- Brca2 (breast cancer 2, early onset): ISO PMID:11497291
- Pold1 (polymerase (DNA directed), delta 1, catalytic subunit): exacerbates, ISO PMID:32567205
- Mbd4 (methyl-CpG binding domain protein 4): ISO PMID:10637515
- Ca12 (carbonic anhydrase 12): disease progression, ISO PMID:27688658
- Selenop (selenoprotein P): ISO PMID:30469315
- Sh2b3 (SH2B adaptor protein 3): exacerbates, ISO PMID:31706103
- Akap12 (A kinase anchor protein 12): treatment, ISO PMID:21918680
- Socs1 (suppressor of cytokine signaling 1): IGI PMID:16717119
- Rara (retinoic acid receptor, alpha): ISO from ClinVar PMID:25741868
- Strap (serine/threonine kinase receptor associated protein): ISO PMID:16778189
- Il6 (interleukin 6): treatment, ISO PMID:29229353
- Xpo1 (exportin 1): disease progression, ISO PMID:31870117
- Myd88 (myeloid differentiation primary response gene 88): ameliorates, ISO PMID:31746347 | exacerbates, ISO PMID:30221070
- mt-Co2 (cytochrome c oxidase II, mitochondrial): treatment, ISO PMID:29229353
- Ep300 (E1A binding protein p300): ISO from ClinVar PMID:15706485
- Trp53 (transformation related protein 53): ISO PMID:29560751
- Ager (advanced glycosylation end product-specific receptor): treatment, ISS PMID:22467055
- Selenos (selenoprotein S): ISO PMID:30469315
- Smarcc1 (SWI/SNF related BAF chromatin remodeling complex subunit C1): exacerbates, ISO PMID:30144500
- Pik3ca (phosphatidylinositol-4,5-bisphosphate 3-kinase catalytic subunit alpha): severity, ISO PMID:17546593
- Cd59b (CD59b antigen): ISO PMID:12909127
- Phf6 (PHD finger protein 6): ISO PMID:28675510
- Selenoh (selenoprotein H): ISO PMID:30469315
- Cbx7 (chromobox 7): disease progression, ISO PMID:22041561
- Actr3 (ARP3 actin-related protein 3): severity, ISO PMID:14990971
- Rad21 (RAD21 cohesin complex component): exacerbates, ISO PMID:30546056
- Mir152 (microRNA 152): ISO PMID:21327300
- Csf1r (colony stimulating factor 1 receptor): ISO PMID:28675510
- Msh6 (mutS homolog 6): ISO PMID:9401011
- Calu (calumenin): ISO PMID:18776587
- Gpx3 (glutathione peroxidase 3): ISO PMID:30469315
- Il2 (interleukin 2): treatment, ISO PMID:29229353
- Pole (polymerase (DNA directed), epsilon): ISO from ClinVar PMID:25224212

Disease: colorectal carcinoma
A colorectal cancer that arises from the colon or rectum and invades through the muscularis mucosa into the submucosa.
Identifier: DOID:0080199
Synonyms: colorectal carcinomas
Parent terms: is a carcinoma; is a colorectal cancer
Child terms with annotated genes: colorectal adenocarcinoma (3145)
